# Language Disorders

Organism: Homo sapiens
Source: DisGeNET, all sources
Class: Mental or Behavioral Dysfunction

Score 0.3 or more (4):
- DRD2 (dopamine receptor D2)
- NR4A2 (nuclear receptor subfamily 4 group A member 2)
- ANKK1 (ankyrin repeat and kinase domain containing 1)
- PPP2CA (protein phosphatase 2 catalytic subunit alpha)

Score 0.1 to 0.3 (43):
CNTNAP2 PSEN1 PSEN2 MAPT TBK1 ABCD1 APP BCR C1QA C1R CRKL FTL GJB1 HNRNPA1 HNRNPA2B1 IRAK1 LHX1 PPP3CA PRKAR1B MAPK1 PRPS1 SORL1 SPP1 STAT4 HNF1B
VCP SYNGAP1 SQSTM1 ADGRG1 ABCA7 TOMM40 CPLX1 ERLIN2 ADNP SH2B1 TREM2 MSTO1 MBD5 GATAD2B TBC1D24 TM4SF20 FOXP2 FLCN

Score below 0.1, mostly text-mined (47):
FOXP1, ATP2C2, DCDC2, CMIP, ARSD, EN2, STS, ATM, BDNF, CEBPD, CHRNA4, CHRNA7, DBI, ETV6, GPD2, GRIN2A, GRIN2B, HTC2, IGFALS, NFKBIL1, NPAT, PPP1R3A, ROBO1, SHBG, SHH,
SIM1, SOD1, CUL5, ADAMTS2, KIAA0319, SHANK2, MED13L, SHC2, ELP4, SRPX2, PYCARD, MDFIC, CELF4, NDST4, COA7, ZNF385D, SHANK3, NFXL1, IRGM, ARLN, C20orf181, AUTS1

UMLS: C0023015
